Organism: Homo sapiens
Source: Harmonizome dataset GO Biological Process Annotations 2015
Set type: biological process

Genes (9):
AIP, CALR, CHCHD4, ERO1A, ERO1B, FKBP1A, FKBP1B, PRDX4, WFS1

Gene set: protein maturation by protein folding
The process of assisting in the covalent and noncovalent assembly of single chain polypeptides or multisubunit complexes into the correct tertiary structure that results in the attainment of the full functional capacity of a protein. (Gene Ontology, GO_0022417)
Link: http://amigo.geneontology.org/amigo/term/GO:0022417
